acetylglucosaminyltransferase activity
Caenorhabditis elegans, Gene Ontology annotations

Catalysis of the transfer of an N-acetylglucosaminyl residue from UDP-N-acetyl-glucosamine to a sugar.

Identifier: GO:0008375
Synonyms: GlcNAc transferase activity
Parent terms: is a UDP-glycosyltransferase activity; is a hexosyltransferase activity
Child terms with annotated genes: glucuronyl-galactosyl-proteoglycan 4-alpha-N-acetylglucosaminyltransferase activity (1); alpha-1,3-mannosylglycoprotein 2-beta-N-acetylglucosaminyltransferase activity (3); chitin synthase activity (2); N-acetylglucosaminyldiphosphodolichol N-acetylglucosaminyltransferase activity (1); alpha-1,6-mannosylglycoprotein 2-beta-N-acetylglucosaminyltransferase activity (1); phosphatidylinositol N-acetylglucosaminyltransferase activity (1); alpha-1,6-mannosylglycoprotein 6-beta-N-acetylglucosaminyltransferase activity (1); heparan sulfate N-acetylglucosaminyltransferase activity (1); glucuronosyl-N-acetylglucosaminyl-proteoglycan 4-alpha-N-acetylglucosaminyltransferase activity (1); protein O-acetylglucosaminyltransferase activity (2)
Aspect: molecular function
Evidence codes: IBA biological aspect of ancestor; IDA direct assay; IEA electronic annotation; ISS sequence or structural similarity

Genes annotated directly (7):
- bre-2 (Beta-1,3-galactosyltransferase bre-2;Hexosyltransferase): enables, ISS
- bre-5 (Beta-1,3-galactosyltransferase bre-5;Hexosyltransferase): enables, IDA PMID:12944392
- gly-12 (Alpha-1,3-mannosyl-glycoprotein 2-beta-N-acetylglucosaminyltransferase): enables, IEA
- gly-13 (Putative alpha-1,3-mannosyl-glycoprotein 2-beta-N-acetylglucosaminyltransferase): enables, IEA
- gly-14 (Alpha-1,3-mannosyl-glycoprotein 2-beta-N-acetylglucosaminyltransferase): enables, IEA
- rib-1 (Exostosin-1 homolog): contributes to, IDA PMID:17237233
- rib-2 (Exostosin-like-3 homolog): enables, IDA PMID:17237233

Genes annotated directly: enables, IBA (7):
gly-16, gly-18, ZC250.2, gly-17, gly-1, gly-19, gly-15

Further genes annotated to more specific terms (8):
algn-13, chs-1, chs-2, gly-2, gly-20, H12D21.10, ogt-1, piga-1
